Organism: Homo sapiens
Source: Human Phenotype Ontology gene annotations

Genes with this phenotype in their diseases (1):
- SIX2 (SIX homeobox 2): SIX2-related frontonasal dysplasia (ORPHA:488437, frequent)

Phenotype: Premature posterior fontanelle closure
Identifier: HP:0005494
Parent terms: is a Premature closure of fontanelles
